# Mouse 294 CA3

Organism: Mus musculus
Source: Enrichr library Allen Brain Atlas 10x scRNA 2021
Set type: marker genes of a cell type
Resource: https://portal.brain-map.org/

Up-regulated or higher (1373):
Dennd5a, Kars1, M6pr, Pnrc1, 1600010M07Rik, Lurap1l, Smim30, Leng8, Commd8, Parva, Nol4l, Ypel5, Dpy19l3, Alg11, Gm20696, Mpv17, Tlcd3b, Myof, Gpr162, Pdia3, Zbtb11, Tsr1, Htatsf1, Selenos, Nfx1,
Laptm4a, Rcor3, Ptpn12, Wdr1, Fam222b, Fam171a1, Fktn, Hibadh, Ino80dos, Psmc6, Ssx2ip, Retreg3, Farsa, Agap2, Pgam5, Cep104, Zranb1, Bola3, Prr14l, Gm49353, Ppib, Rab40c, Thap12, Dcun1d1, Arcn1,
Sacm1l, Fam53c, Ccnl2, Mosmo, Sap18, Napepld, Tnk2, Gpr45, Zfp266, Myef2, Ndn, Pofut1, Cdadc1, Ap3d1, Psmb7, Pcnx1, Ncor2, Rnf19a, Ncstn, Tbcel, Pgrmc2, Prss23, Lcmt1, Myo5b, Zbtb35,
Ubtf, Zcchc3, Ppfia3, Tent4a, Med16, Spout1, Ano5, Dhx36, Trub2, Slc50a1, Galnt11, Dop1b, Ppil2, Phaf1, Med13, 4933406I18Rik, Paxbp1, Fgfr1, Capns1, Rps13, Ube2a, Dusp5, Me1, Abca3, Rpl36al,
Auh, Irak1, Gm14703, Timm29, Nudt16, Recql, Noct, Lyst, Clec16a, 5031439G07Rik, Ankrd10, Csnk1d, Trim3, Golga3, Plekha1, Ddx39b, Rap1a, Fbxo25, C78859, Rbl2, Cog4, Tsc1, Gfm2, Tox4, Csnk2a1,
Psmd11, Manf, Rnf115, Etf1, Slc4a7, Ttc39c, Atl3, Arrb2, Ehd1, Gpatch2, Trpc4ap, Pcgf3, Ap1b1, Dcaf11, Ampd2, Snrpb2, Smim15, Zfp141, Kctd6, D030068K23Rik, Tpp2, Kri1, Zc3h12b, Scrn3, Foxk2,
Man2a2, Psmc3, Zfta, Pomk, Cblb, Rnf185, Snrnp40, Nrf1, Ttc8, Cacna2d4, Ccng1, Prdm8, Lrpprc, Nol6, Pnkp, Mdh2, 2610035D17Rik, Src, Snhg6, Yme1l1, Armc9, Jkamp, Dido1, Slu7, Trim28,
Sec14l2, Zfp91, Gid4, Xpo6, GM28285, Gnpat, Yipf5, Nt5dc3, Kndc1, Amer2, Adam15, Camta2, Cant1, Pdia4, Exog, Fbxw5, Ufl1, Vps13c, Sugt1, Paqr8, Plekhj1, Carf, Pnpla7, Cops2, Tmem135,
Hnrnpm, Fads1, Clint1, Gnl1, Parp1, Gns, Thyn1, Slc44a2, Kdm2b, Eif3i, Proser1, Mpdu1, Cpsf2, Vps36, Rpl7a, Cdc40, Rbm22, Nudt10, Mrpl24, Map3k2, Polr2f, Ascc2, Nsun2, Paip1, Gm21972,
Arhgef17, Prpf8, Slc9a1, Rack1, Zhx2, Haus2, Arfgap2, Ssb, Rlf, Rbm5, Dctn3, Tnpo2, Znhit1, Serpina3n, Lsm11, Dhx33, Atp5mk, Zswim5, Cyfip1, Mia3, Orc4, Msmo1, Dnajc17, Tmem215, Rbsn,
Tmem9, Aup1, Setd2, Cops7a, Adcy5, Aagab, Ankrd29, Tceal5, Rnf216, Mospd3, Gpatch1, Prpf40a, Smg5, Gm38393, Vdac3, Epn2, Ipo5, Pfkl, Srxn1, Inpp5k, Psmd5, Egln2, Idh3g, Lman2, Ryk,
Gm27032, Cdc23, Csnk1g2, Flnb, Htt, Coprs, Spata2l, Acp2, Zfp157, Sipa1l3, Snrnp48, Snhg12, Ncapd3, Leprotl1, Dipk1a, Rsl1d1, Tceal3, Rhbdl3, Htr4, Eml4, Nol12, Acsl6, Trank1, Mbtps2, Psmb4,
Agl, Dars1, Tmem214, Ppp2r3a, Fam117b, Zfp871, Rab3ip, Lin7c, Plekha3, Asb8, Actn2, Tmem19, Gm16638, Ormdl3, Chd4, Copb1, Ccnt1, Mbtps1, Rps21, Eif4enif1, Efna3, Ifngr2, Smarca4, Slitrk3, Gclc,
Naa38, Acsl4, Tigd2, Parp6, Pkp2, Pom121, Mrps34, Fah, Hnrnph2, Bcap29, Sgpp1, Nvl, Ap3s2, Cnot2, Mrpl10, Rps6kl1, Mon1a, Ankrd27, Ppp2r2d, Cep170, Magee1, Srsf10, Sptlc1, Rer1, Lmtk3,
Zfp780b, Samd14, Ackr1, Baz2a, Slc25a42, Tor1a, Uhrf2, Decr2, Stx16, Slx9, Abca2, Eif2b5, Ubald1, Slx4ip, Slc41a2, Ccdc32, Tle1, Dag1, Slit1, Sart1, Mlec, Wdr43, Rnf167, Pdk2, Nat14,
Aamdc, Lrrn2, Safb2, Septin9, Dnajb12, Fermt2, Psmc4, Cpsf3, Mtfp1, Brd3, Tug1, Cyld, Kmt5b, Mcoln1, Mon2, Eif3c, Rnf44, Siah1a, Stx6, Tbc1d10b, Fam13c, Grhl1, Lrrtm1, Nbl1, Immp2l,
Vbp1, Clvs2, Col6a1, Mrpl50, Chmp7, Prr3, Cfap410, Taf1b, Mtmr4, Map4k5, Snrpn, Crtc1, Cops8, Zscan18, Gm28153, Neu1, Sec61b, Coro1c, Agpat1, Snta1, Aprt, Dazap2, Sdhaf3, Uba2, Uba1, Ilk,
Rnf32, Rtf2, Ncoa5, Cct7, Zzef1, Dab2ip, Sf1, Xbp1, Ulk4, Timm17a, Pdxdc1, Ranbp10, Nipsnap1, Pgap4, Cul4a, Arl6ip4, Ube2j2, Tbc1d12, Hspd1, Gdap2, Nmrk1, Srsf9, Syngap1, Golm1, Nolc1,
Aldh3a2, Dennd11, Prxl2b, Pds5a, Sae1, Gna11, Errfi1, Adnp2, Maf1, Naa25, Dctn1, Med24, Mbip, Rpl31, Trim46, Naa15, Sf3a1, Prkdc, Chmp5, Blzf1, Pdcd7, Vps39, Rbbp7, Ndufs8, Ap3b2,
Ireb2, Naa35, Nt5m, Clpx, Atf6b, Fbxo41, Eif2ak1, Hdac1, Kl, Prpf40b, Brd7, Sh3glb2, Abcf3, Rpl30, Stk11, Agfg2, Golga2, Zfp532, Abcd3, Nfs1, Dnajc18, Srr, Lrif1, Tpd52l1, Polr1c,
Nsun7, Picalm, Puf60, Kdm5b, Creb1, Cpeb1, 1110059E24Rik, Gm39469, Dock1, Stx3, Rnf41, Dcaf1, Eif2s1, Synrg, Rchy1, Ap1g1, Ccdc71l, Ehmt2, Insig2, Gm48166, Zfp523, Tubgcp6, Hsd17b12, Ranbp3, Bcas2,
Eif3e, Cebpz, Phf20, Gpd1, P4ha1, Zbtb44, Cachd1, Letmd1, Snhg20, Smu1, Cpt1c, Tspoap1, Pkd2, 2410002F23Rik, Bicra, Derl1, Cnot12, Tmx3, Asphd2, Ppp1r13b, Dazap1, Gripap1, Pdk3, Chmp1a, Man2a1,
Gpt2, Celsr3, CYHR1, 4930556J24Rik, Ube2q2, Ddb1, Cggbp1, Fbxl19, Ubr4, Slc3a2, Map4k3, Wscd1, Glt8d1, Tead1, Uqcrc2, Pcyt2, Sufu, Uba5, Tmem131, Rps6kb2, Dgke, Cops3, Yipf4, Erp44, Faah,
Capn7, Ppp6r2, Ap3m1, Lrrc8d, Kat6a, Esd, Hps4, Tmem138, Zfp1, Smarcd3, Zdhhc23, Dnajc10, Mapk1ip1, Cstf2t, Thrap3, Frmd6, Cacng8, Ilf3, Adcy6, Ar, Suclg1, Akap13, Tbc1d15, Ube2j1, Cttn,
Dmwd, Wbp1l, Anks3, Cbx1, Fam220a, Zfp40, Hdlbp, Gpr107, Fam171a2, Dixdc1, Mvb12b, Clmn, Dstyk, Armcx2, Cxxc1, Naaladl2, Armcx3, Ilf2, Chst2, Dcaf8, Zbtb47, Axin1, Safb, Lclat1, Cacna1h,
Fam20b, Atxn3, Chst11, Cfap36, Mix23, Rexo2, Morn1, Foxk1, Fbxl5, Cul2, Rtl6, Arhgef26, Ufm1, Usp45, Zfp810, Yy1, Brpf1, Khdc4, Ptpn3, Sema4g, Anapc13, Taf15, Rab26, Dlat, Tbc1d2b,
Pcm1, Elavl1, Tbp, Fbxo45, Ino80d, Cul5, Gm8186, Ift74, Pdcd11, Naa40, Ddi2, Slc38a9, Efl1, B4galnt1, Stt3a, Eno1, Gdap1l1, Cpox, Pcdh1, Slco2a1, Macroh2a1, Rnf146, Copg2, Ipo11, Shfl,
Otud6b, Cul1, Nefm, Iqsec3, Slitrk4, Ccnl1, Cnot3, Foxj2, Cdc16, Mrpl19, Mrpl41, Tmem160, Fam185a, Idh3b, Atad2b, Kpnb1, Agpat3, Myo10, Plpbp, Rnf182, Cdk13, Atxn2l, Setx, Gnptab, Abcg4,
Ppil4, Mnat1, Ube2z, Max, Pbx2, Strap, Hook1, Armcx4, Rsl24d1, Krtcap2, Gigyf1, Bnip3, Grem2, Atosa, Spns2, Dbnl, Noazfp, Xpo1, Morc2a, Desi1, Abhd13, Dut, Srsf4, Arih2, Top2b,
Fgf10, Rae1, Ankib1, Gatd3a, Smarca5, Usp24, Rps2, Hdgfl2, Nf2, Dbn1, Arfip2, Fxr1, Prps1, Nbr1, Acyp2, Brwd3, Aqp11, Ttc13, Gcn1, Rictor, Strada, Mib2, Ip6k2, Mettl23, Chmp6,
Zmym2, Snrpa, Kif17, Trappc13, Mtln, Trnp1, Ajm1, Neurl4, Mbd3, Irf2bp2, Coa5, Zfp236, Rnf6, Yipf1, Pknox1, Grik4, Tor1aip2, Zfp207, Ankmy2, Focad, Psmb5, Map3k12, Msl1, Gpkow, Chordc1,
Acaa1a, Flrt3, Kcna1, Gyg1, Antkmt, Icam5, U2surp, Tbk1, Brsk2, Gspt1, Mkrn1, Fcho2, Acbd6, Nup214, AI314180, Rfwd3, Wdr13, Phb2, Slmap, Ncoa4, Spats2, Kcnc3, Bok, Zfp445, Slc20a1,
Ints13, Alg10, Stoml1, Kdm5a, Tia1, Exoc8, Nub1, Gm44151, Parg, Atraid, Nipa2, Slc7a4, Airn, Sarnp, Fem1a, Tfpt, Polr3c, Sec61a1, Gorasp2, Pitpnm1, Pabpc4, Prpf6, Them4, Clcn7, Polr1f,
Trir, Zer1, Galnt3, Tent4b, Copz1, Ganab, Acsl3, Ebpl, Tmem59l, Pptc7, Eml2, Mccc1, Rnft2, Rasa1, Vps53, Cct2, Rraga, Psmd9, Plxna1, Ythdc1, Cacfd1, Fkbp5, Hnrnpl, Elp5, Acat1,
Washc4, Bcl2l1, Tgfbr3, Reps1, Cacul1, Tor2a, Cbr1, Fbxo31, Rps15a, 2900026A02Rik, Cdk9, Nxpe3, Tpst2, Polr3gl, Galnt1, Sin3b, Nudt21, Glo1, Ubac2, Ak4, Slc35b1, Gabpb1, Zfp644, Vcp, Wwp2,
Tacc2, Eef1b2, Stard7, Slc39a11, Anp32b, Rexo4, Yrdc, Tspan18, Mbd2, Ptpn2, Nxf1, Snx13, Otulinl, Tsc2, Drg1, Rasd2, Mtmr3, Arhgap23, Dagla, Irf2, Matn2, Sgcb, Hdac8, Ephb6, Mrpl21,
Slc25a26, Anapc5, Ctif, Hopx, Igfbp3, Spcs2, Fmr1, Poglut1, Dr1, Rtcb, Ostc, Tnfrsf21, Ahctf1, Sptb, Slc2a6, Atpaf1, Crebzf, Crppa, Kpna4, Atp2b3, Map3k10, Tmem120b, Ehmt1, Rnf4, 6030458C11Rik,
Phc2, Mpp3, Mrpl48, Thumpd1, Denr, Tars2, Dact3, Ube2g2, Raver2, Nampt, Rhot1, Ap2a1, Thsd4, Eif3j1, Rragd, Anapc16, Smchd1, Ric3, Tmco1, Agpat5, Ctr9, Ksr1, Lias, Zfp507, Eif2s3x,
Arhgef3, Cyth3, Prpf19, Orai2, Pex1, Mtmr12, Speg, Nsmaf, Clk1, Polr2i, Sfswap, Prkaa1, Ppp1r14c, Cyp7b1, Tbl3, Ndst1, Bfar, Rc3h1, Fam234b, Cntnap1, Bsdc1, Calu, Pmm1, Metap2, Fam216a,
Sympk, Mcfd2, Ralgps2, Chpf2, mt-Atp8, Sema6b, Pdhb, Arhgef25, Pygb, Mapkbp1, Ide, ADSS, Slitrk2, Edem3, Telo2, Vma21, Noc2l, Inafm2, Clip4, Wdr77, Odf2, Eif3k, Zhx3, Ppp2r5d, Ap4s1,
Strip1, Trmt6, Tspyl5, Polr2k, Ogfod2, Bod1l, Tmem151b, Echdc1, Spryd7, Cpeb4, Ppp4r4, Klhl12, Pdss2, Mfhas1, Gm21992, Zmym5, Sart3, 5730455P16Rik, Hectd1, Gid8, Polr2l, Lrrc40, Lnx1, Klhdc2, Rad52,
Krt10, Gga3, Mink1, Psma3, Mrpl57, Gga1, Psme3, Dnajb9, Snrpg, Faim, Cop1, Ift46, Carmil2, Srpra, Mrps18c, Mapk1ip1l, Thrsp, Tial1, Adamts17, Kifbp, Tor1b, Cnot10, Ak1, Tmem267, Arhgap39,
Mas1, Cnih1, Senp3, Alkbh5, Qsox2, Snrpd2, Tmem127, Hectd2, Fbrs, Camkk1, U2af2, Arfgap3, Tollip, Slc25a36, Stard3nl, Mfap3l, Pithd1, Mlxip, Traf3, Abhd17b, Lrig2, Epg5, Dgkd, Adam11, Hapln4,
Mpdz, Stip1, Syt3, Sec63, Cotl1, Gcsh, Rabepk, Dync2h1, Fstl1, Entr1, Mmd2, Zfp292, Cyb5r4, Rbm4b, Kdm4b, Ptdss2, Srsf6, Kbtbd11, Ap3b1, Iffo1, Rab3gap1, N4bp2l1, Ipo9, Plekhg5, Ppp2r5a,
Asxl1, Zfp280d, Dhdds, Ddhd1, Hat1, Gpc1, Prkab2, Sbf1, Kdm2a, Tbc1d9b, Mettl25b, Usf2, Togaram1, Kcng2, Dhps, Rab36, Aip, Vps26b, Prpf4b, Upf1, Cpne6, Sec24c, Porcn, Elmo2, Dapk3,
Tgfb2, Smarcb1, Lin28b, Ift38, Rab5c, Dad1, Wipi2, Hypk, Arid2, Gtf2a2, Mpv17l, Tm9sf4, Gon4l, Fntb, Cfap69, Col4a2, Psmd8, Adcy3, Hars1, Itga4, Stk3, Nabp2, Armc8, Usp31, Mta1,
Kif3b, Wdr73, Ift81, Uso1, Bag4, Numbl, BC003331, Ipo7, Seh1l, Panx2, Bloc1s4, Dcun1d5, Vps4b, Lamtor4, Clk4, Siral2, Nop58, Ube2q1, D030056L22Rik, Ca4, Ythdf3, Pcbp3, Golga4, Pfkm, Cfap418,
Chmp1b2, Tmem63b, Frat1, Tmed4, Actr10, Ripor1, Zfhx2, Tpp1, Tax1bp1, Ccar1, Rbbp4, Srrt, AU040320, Sirt7, Snx1, Garem1, Klhl26, Calcoco1, Smc3, Get4, St7, Poldip3, Rbms2, Tnrc6a, Gdpd1,
Supt6, Usp7, Colgalt1, Numa1, Sacs, Hes1, Pwwp2a, Lix1, Cib2, Hipk1, Snx19, Sf3b4, Plch2, Fam229b, Oprl1, Dpp8, Uqcrfs1, Dalrd3, Rpl7a-ps5, Acly, D630045J12Rik, Orc2, Grcc10, Mrpl33, Cd2bp2,
Gatc, Ehd3, Trappc5, L2hgdh, Mindy3, G3bp1, Dnal1, Nrbp1, Eipr1, 9330111N05Rik, Map2k2, Vcpip1, Rpl15, Stim2, Adamts9, Bub3, Setd4, Ndufa1, Tmem8b, Brip1os, St3gal2, Nme7, Cdc37, Whr1, Gm2762,
Mrpl23, Nck2, Atp13a2, Eif1a, Mdm2, Snx16, Cct8, Cdc5l, Tfrc, Gpbp1, Kdm4a, Rmdn3, Ndufb11, Nono, Traf3ip2os1, Tmem33, Ahdc1, Micos13, Cdc73, Micu1, Rab21, Rlim, Mark4, Sec61bl, Eif4b,
Zcchc14, Ltn1, Gpr173, Wdr37, Gnpnat1, Spata2, Psma1, Tmem259, Bcl2l13, Cdk2ap2, Eny2, Sec23b, Rbbp5, Ddx3y, Timcc, Elp2, Sec11c, Sh3bp5, Baz1b, Srp72, Vps50, Mcm3ap, Fsd1l, Fbxo36, Wscd2,
Hikeshi, Shprh, Tor1aip1, Casd1, Hadha, Ssr3, Fitm2, Megf8, Tcp1, Mettl15, Napa, Mcts1, Arel1, Dnajc24, St6galnac6, Arvcf, Paqr9, Virma, Pigyl, Ssrp1, Ltap1, Polr3k, Pdlim7, Slc35h1, Ccdc148,
A330008L17Rik, 1700030K09Rik, Tecpr1, Dnajc16, Pik3cb, Coq8a, Foxj3, Syap1, Gpr26, Wdr18, Hexim1, Ndufa3, Shisal1, Ephb2, Dvl1, Cabp7, Ccdc50, Rrp7a, Apmap, Ubap2l, Knop1, Ggt7, Ankhd1, Cfap97, Rbm27,
Phkb, Clptm1, Parp8, Acin1, Olfml2b, Atg4c, Fastk, Ptov1, 9530068E07Rik, Ankrd6, Usp5, Ndufc2, Dctn5, Epo, Tfdp1, Anxa7, Prkrip1, Bola2, Rnf128, Rhbdd2, Ccbe1, St3gal3

Down-regulated or lower (13):
Cacng2, Etl4, Kcnh7, Magi1, Mef2c, Mpped1, Nap1l5, Ntm, Rph3a, Septin11, Slc6a1, Stmn1, Tmsb10
